Compound: deferoxamine
Species: Homo sapiens
Database: DSigDB
Evidence: ChEMBL activity

Targets (2):
- MMP12 (matrix metallopeptidase 12)
- MMP2 (matrix metallopeptidase 2)
